Gene list: dauer recovery variant WBPhenotype:0000127
Species: Caenorhabditis elegans
Database: WormEnrichr library Phenotypes WormBase 2018
Set type: genes associated with a phenotype

Genes (13):
- aak-2 (5'-AMP-activated protein kinase catalytic subunit alpha-2)
- atgl-1 (PNPLA domain-containing protein;Patatin-like phospholipase domain-containing protein atgl-1)
- bpnt-1 (3'(2'),5'-bisphosphate nucleotidase 1)
- ceh-60 (Homeobox protein ceh-60)
- che-6 (Cyclic nucleotide-binding domain-containing protein)
- daf-7 (Dauer larva development regulatory growth factor daf-7)
- daf-9 (3-ketosteroid oxygenase;Cytochrome P450)
- eat-3 (Dynamin-like GTPase OPA1, mitochondrial)
- glp-1 (glp-1/Notch intracellular domain)
- hcf-1 (Host cell factor homolog hcf-1)
- hsp-90 (Heat shock protein 90)
- unc-31 (Calcium-dependent secretion activator)
- vrp-1 (Vitellogenin Regulating Protein)
